Organism: Homo sapiens
Source: Probes & Drugs

Targets (4):
- GAA (alpha glucosidase): biochemical pActivity 5.95
- FBXO3 (F-box protein 3): biochemical pActivity 4.7
- AMPC: biochemical pActivity 4.5
- KDM4E (lysine demethylase 4E): biochemical pActivity 4.4

Compound: ortho-fluoro 4-ANBP
